Disease: apolipoprotein C-III deficiency
Species: Rattus norvegicus
Database: Rat Genome Database disease ontology annotations
Description: A cholesterol-ester transfer protein deficiency characterized by elevated levels of alpha-lipoprotein in the blood that has material basis in heterozygous mutation in the APOC3 gene on chromosome 11q23.3.
Identifier: DOID:0111370
Synonyms: APOC3-RELATED CONDITION; HALP2; hyperalphalipoproteinemia 2
Parent terms: is a autosomal dominant disease; is a cholesterol-ester transfer protein deficiency
Child terms with annotated genes: primary hypoalphalipoproteinemia 2 (2)
Evidence codes: ISO sequence orthology

Genes annotated directly (1):
- Apoc3 (apolipoprotein C3): ISO from CTD; ISO from OMIM; ISO from ClinVar PMID:11060345

Further genes annotated to more specific terms (2):
- Apoa1 (apolipoprotein A1)
- Abca1 (ATP binding cassette subfamily A member 1)
